Transcription factor: ZNF514 (zinc finger protein 514)
Species: Homo sapiens
Database: TFLink, small- and large-scale evidence

Targets (7):
- STAT6 (signal transducer and activator of transcription 6)
- NOL6 (nucleolar protein 6)
- GSN (gelsolin)
- MED21 (mediator complex subunit 21)
- CWC25 (CWC25 spliceosome associated protein)
- RND1 (Rho family GTPase 1)
- CPN2 (carboxypeptidase N subunit 2)
